# DLX2 (distal-less homeobox 2)

Organism: Homo sapiens
Source: ChEA3 tissue library, urinary
Content: genes co-expressed with the factor in samples of this tissue

Co-expressed genes (300):
NKX2-5 SP9 EN2 CDT1 MDC1 POU4F1 FOXG1 SETD1A BCOR FOXRED2 ENTREP3 GATA4 TCOF1 LBX1 CDC25A KHSRP DLX1 ZNF689 GBX1 IGF2BP1 DLX4 POLA2 MAZ NPAS1 PRR14
DPYSL5 CSNK1E UBE2O PARP1 SLAIN1 KCNC1 MRPL37 YARS1 ZNF768 ISL2 BARHL2 NCAPD3 SIMC1 RNF40 HOXD13 EXO1 HCFC1 BRD2 CDK16 DHFR BRSK2 LINC02693 DHX30 CHAF1A TICRR
RAD54L CDC45 MYBL2 CDX2 SMOC1 CERS1 NKRF DEAF1 FOXB1 DNMT1 PPRC1 PRCC SMC1A DTL NKX3-2 POM121 BCORL1 AMOT PELP1 SRCAP SLC35F1 MYBBP1A ESPL1 ADAM11 WASF1
HROB CDC7 RFC5 RAC3 DPF1 ALKAL1 ATF4 VAX2 TBX1 HEY1 KCNB2 PRPF8 KIF7 GNAZ NT5C3B BLM NEUROG2 UTS2R RADIL LSM12 MCM10 CA5BP1 GTPBP3 PDXP PLK1
LIN9 SPEN UTF1 SSRP1 LHX2 C9orf40 PFAS SF3A1 POM121C INCENP TRAP1 DHX33 ENTR1 DIRAS1 DNAAF5 FZD9 PAX3 GEMIN4 PRRT4 ELK1 CSPG5 MCM2 RFC2 CTPS1 NAA10
TP73 UBE2S POLD1 HASPIN ACTMAP MEN1 FOXC1 VGLL2 NUP133 TAF5L SESN2 MTHFD1 POLR3A CKB RPA2 AC114755.7 SCML2 SENP3 ARRB2 MCM6 MCM4 IGLVIVOR22-1 PKMYT1 RP11-324J13.1 PRC1
USP39 SIGMAR1 TXLNG TROAP PDX1 NPTX1 NABP2 DCLRE1B SRM FARSA CRYGD MCM7 NUP188 NOLC1 MCM5 PPP5C EDC3 TARS2 PUSL1 INTS7 EME1 CLN6 PAX6 H2AX RCC1
YDJC POLE ZNF777 AURKB HOXB9 GATAD2A PSMC3IP XRCC3 NVL AKIRIN2 TTLL4 SNRPA KMT5A NOP14 HNRNPUL1 BORA TMEM201 POLR2A PA2G4 CFAP119 NOC2L ARHGDIG AARS2 DIS3 ORC1
NUP205 REEP2 IPO4 KPNB1 FOXK2 PRMT5 CKAP2 PAICS HTR6 WRAP73 AHRR CNOT3 BIRC5 CBX2 SPRTN MLST8 RAVER1 UBA1 POLE3 TIPIN RNPS1 NOP2 JPH3 PITX3 CCDC86
NPPC NUP62CL HIRA ZNF764 NCAPH PPM1E ENAH TOMM40 BSN TRIM9 TIMELESS AGK PKN3 PRRC2A CCDC97 C1QBP CS CHERP RPL7P50 HEY2 RPS4XP22 TAF5 DHX37 NONO SNCB
RBBP7 CDCA7 MCM3 CPSF7 ASIC1 TBC1D10B SCML1 AMH LRFN1 KRI1 AEN ATXN2L ESS2 LBR PIP5K1A FBXO5 FOXM1 PLAGL2 TRIM65 MCMBP GTSE1 RRP1B COPS3 CILP2 GRK6
HPRT1 LARP1 GTPBP1 ZNF503 EFTUD2 ELOVL4 RBM10 FANCI SNAP47 HIC2 GTF3C1 PDCD2 SLC6A15 E2F1 ABCF2 RRM1 HIRIP3 TAB1 ANKRD19P GRWD1 UHRF1 PRDM13 LTV1 CENPV ZWINT
